Phenotype: Hypoplastic superior helix
Species: Homo sapiens
Database: Human Phenotype Ontology gene annotations
Identifier: HP:0008559
Synonyms: Underdeveloped superior helices
Parent terms: is a Hypoplastic helices

Genes with this phenotype in their diseases (5):
- SEPHS1 (selenophosphate synthetase 1): Ververi-Brady syndrome 2 (OMIM:621325, 1/5)
- GNAI3 (G protein subunit alpha i3): auriculocondylar syndrome 1 (OMIM:602483)
- TFAP2A (transcription factor AP-2 alpha): branchiooculofacial syndrome (OMIM:113620)
- FRAS1 (Fraser extracellular matrix complex subunit 1): Fraser syndrome 1 (OMIM:219000)
- PLCB4 (phospholipase C beta 4): auriculocondylar syndrome 2 (OMIM:614669)
